# glucosaminyl-phosphatidylinositol O-acyltransferase activity

Organism: Saccharomyces cerevisiae S288C
Source: Gene Ontology annotations
Aspect: molecular function
Evidence codes: IBA biological aspect of ancestor; IGI genetic interaction; IMP mutant phenotype

Catalysis of the reaction: 6-(alpha-D-glucosaminyl)-1-(1,2-diacyl-sn-glycero-3-phospho)-1D-myo-inositol + fatty acyl-CoA = 2-acyl-6-(alpha-D-glucosaminyl)-1-(1,2-diacyl-sn-glycero-3-phospho)-1D-myo-inositol + CoA.

Genes annotated directly (1):
- GWT1 (glucosaminyl-phosphotidylinositol O-acyltransferase): enables, IGI with UniProtKB:Q7Z7B1 PMID:14517336; IMP PMID:16361252; IBA

Identifier: GO:0032216
Synonyms: glucosaminyl-phosphotidylinositol O-acyltransferase activity
Parent terms: is a acyltransferase activity, transferring groups other than amino-acyl groups
